# oxidoreductase activity, acting on the CH-CH group of donors, NAD or NADP as acceptor (GO:0016628)

Organism: Rattus norvegicus
Source: miEAA, GO Annotations indirect mature

microRNAs (1):
- rno-miR-7a-5p
